# Leukemia chronicMyelogenousK-562

Organism: Homo sapiens
Source: Enrichr library Human Gene Atlas
Set type: genes expressed above or below average in a tissue or tissue sample
Resource: http://biogps.org/downloads/

Genes (123):
SIGLEC12 ZDHHC8 DSCR8 CRMA GADD45A PRAME CACTIN KLHDC10 MAGEA3 CBS TMEM158 H2BC10 LOC100287552 ABCC4 TRIB3 METTL25B GTPBP2 H2AC25 CRKL H1-2 PKN3 H2BC7 PITX1 NMU MAGEC1
TBX1 ACSM3 CISH NHEJ1 TFPI MRPL2 PTRH2 BYSL COX5B ALG8 HBE1 H2BC12L WARS1 DNMT3B YIPF2 UFD1 CENPN SF3A3 MARS1 H2BC5 LOC150223 GON4L KPNA5 LONP1 SF3A2
AIMP2 PPIE GATAD1 KLHL25 HOXA1 CKS1B CDC45 ALDH1A2 MCTS1 GAD1 TARS1 SOCS2 LOC134147 H2BC6 ZNF280A UBE2L3 FANCA HMGCS1 DGCR8 H2BC9 PPIL2 SMYD3 PRSS55 BAIAP2L1 CPED1
OTOG GSE1 TMEM63C PDE4DIP LZTR1 VWDE HBZ POPDC3 USH2A HOXB2 H2BC12 HEPH ARG2 GOLGA2 CIZ1 UTP11 WDR12 LOC100287132 SLC25A21 UBXN8 EPRS1 CRADD HIC2 LRIF1 GNB1L
TBXA2R SPC25 SACK1A MAGEA12 SAMSN1 SDF2L1 PSMD5 TFB2M RANBP1 TOP3B PIM2 ZNF175 UQCRH GALK2 MAGEA6 DNAJC2 H3C10 NQO2 CDT1 ORC3 SQLE DOCK6 MIIP
